# sphingomyelin biosynthetic process

Organism: Sus scrofa
Source: Gene Ontology annotations
Aspect: biological process
Evidence codes: IBA biological aspect of ancestor; IEA electronic annotation

The chemical reactions and pathways resulting in the formation of sphingomyelin, N-acyl-4-sphingenyl-1-O-phosphorylcholine.

Genes annotated directly (2):
- SGMS1 (sphingomyelin synthase 1): involved in, IBA; IEA
- SGMS2 (sphingomyelin synthase 2): involved in, IBA; IEA

Genes annotated directly: involved in, IEA (10):
SPTSSA, OSBP, KDSR, DEGS1, SPTLC2, SPTLC1, CERS5, GDF1, CERT1, ABCA8

Identifier: GO:0006686
Synonyms: sphingomyelin anabolism; sphingomyelin biosynthesis; sphingomyelin formation; sphingomyelin synthesis
Parent terms: is a sphingomyelin metabolic process; is a phospholipid biosynthetic process; is a sphingolipid biosynthetic process
